Organism: Homo sapiens
Source: MSigDB 2026.2.Hs, GO biological process

Members (6):
PKD2 GPC3 WNT11 PKD1 LHX1 OSR1

Set: GOBP_MESONEPHRIC_DUCT_DEVELOPMENT
mesonephric duct development
Exact source: GO:0072177
